microRNA set: KBTBD6
Species: Homo sapiens
Database: miEAA, miRTarBase mature

microRNAs (73):
- hsa-miR-302b-3p
- hsa-miR-4673
- hsa-miR-3662
- hsa-miR-449b-5p
- hsa-miR-3663-5p
- hsa-miR-4635
- hsa-miR-302d-3p
- hsa-miR-4701-5p
- hsa-miR-30a-5p
- hsa-miR-4294
- hsa-miR-7108-5p
- hsa-miR-8055
- hsa-miR-4477a
- hsa-miR-30d-5p
- hsa-miR-505-3p
- hsa-miR-30c-5p
- hsa-miR-3664-5p
- hsa-miR-520e-3p
- hsa-miR-4645-5p
- hsa-miR-34c-5p
- hsa-miR-4474-3p
- hsa-miR-519c-3p
- hsa-miR-301a-3p
- hsa-miR-129-5p
- hsa-miR-30e-5p
- hsa-miR-203b-3p
- hsa-miR-891a-3p
- hsa-miR-4435
- hsa-miR-130a-3p
- hsa-miR-372-3p
- hsa-miR-302e
- hsa-miR-302a-3p
- hsa-miR-302c-3p
- hsa-miR-520b-3p
- hsa-miR-6131
- hsa-miR-6821-3p
- hsa-miR-449a
- hsa-miR-520a-3p
- hsa-miR-6807-5p
- hsa-miR-519a-3p
- hsa-miR-4639-3p
- hsa-miR-7158-3p
- hsa-miR-6864-3p
- hsa-miR-3529-3p
- hsa-miR-6794-3p
- hsa-miR-548s
- hsa-miR-4295
- hsa-miR-215-3p
- hsa-miR-4755-3p
- hsa-miR-548au-3p
- hsa-miR-500b-3p
- hsa-miR-30b-5p
- hsa-miR-3672
- hsa-miR-6790-3p
- hsa-miR-373-3p
- hsa-miR-10b-5p
- hsa-miR-3666
- hsa-miR-545-5p
- hsa-miR-301b-3p
- hsa-miR-4495
- hsa-miR-130b-3p
- hsa-miR-454-3p
- hsa-miR-520d-3p
- hsa-miR-3187-3p
- hsa-miR-519b-3p
- hsa-miR-1304-3p
- hsa-miR-21-5p
- hsa-miR-6773-3p
- hsa-miR-588
- hsa-miR-3688-5p
- hsa-miR-636
- hsa-miR-520c-3p
- hsa-miR-34a-5p
